PERAMPANEL
Homo sapiens, DGIdb

Targets (4):
- GRIA1 (glutamate ionotropic receptor AMPA type subunit 1): inhibitor; ChEMBL, TTD, TdgClinicalTrial
- GRIA2 (glutamate ionotropic receptor AMPA type subunit 2): inhibitor; ChEMBL, TTD, TdgClinicalTrial
- GRIA3 (glutamate ionotropic receptor AMPA type subunit 3): inhibitor; ChEMBL, TTD, TdgClinicalTrial
- GRIA4 (glutamate ionotropic receptor AMPA type subunit 4): inhibitor; ChEMBL, TTD, TdgClinicalTrial
